# chromatin organization

Organism: Candida dubliniensis CD36
Source: Gene Ontology annotations
Aspect: biological process
Evidence codes: IEA electronic annotation

The assembly or remodeling of chromatin composed of DNA complexed with histones, other associated proteins, and sometimes RNA.

Genes annotated directly: acts upstream of or within, IEA (7):
EAF3 HAT1 HDA1 HTA3 POL2 RAD6 SMC2

Further genes annotated to more specific terms (46):
ACT1 ARP8 ASF1 ASH2 BDF1 BRE1 CD36_01460 CD36_02740 CD36_03160 CD36_04230 CD36_05420 CD36_06840 CD36_07690 CD36_22760 CD36_22890 CD36_30090 CD36_40320 CD36_46680 CD36_52530 CD36_54250 CD36_54260 CD36_82450 CD36_82750 CDC68 CHL4
ESA1 GCN5 HHO1 HHT2 HHT21 HIR1 HOS2 HSP90 HST1 HST2 HST3 MCD1 POB3 RPD31 RRP6 SIN3 SMC1 SMC3 SPT5 SPT6 YDJ1

Identifier: GO:0006325
Synonyms: chromatin organisation; establishment of chromatin architecture; establishment or maintenance of chromatin architecture
Parent terms: is a cellular component organization
Child terms with annotated genes: nucleosome assembly (3); chromatin remodeling (42); CENP-A containing chromatin assembly (6); heterochromatin organization (21); chromatin looping (4); nucleolar chromatin organization (2)
